Rela (Rela proto-oncogene, NFKB subunit) (part 6 of 7)
Mus musculus, UniBind robust binding sites

Method: ChIP-seq peaks with a well-placed motif match, within 1000 bases of a transcription start site; from most of the collection's experiments

Genes with a site, most supported first, continued:
Gm30262, ENSMUSG00000112722, Gm48410, Rassf3, ENSMUSG00000111926, Gls2, Tmem198b, Tespa1, ENSMUSG00000084310, Pno1, Dnaaf10, Gm12022, Lgalsl, Gm12037, Vps54, Ehbp1, ENSMUSG00000085167, ENSMUSG00000065889, ENSMUSG00000085772, Tlx3, Gm12116, 4930469K13Rik, Lsm11, Timd4, 9930111J21Rik2,
ENSMUSG00000049427, Gm12250, Zfp692, Zfp39, ENSMUSG00000086063, 1700007J10Rik, Sack1g, Gm12273, Zfp287, Hs3st3b1, Rangrf, Acap1, Gm21988, Rnasek, Pafah1b1, Gosr1, Proca1, ENSMUSG00000081000, Gm11204, ENSMUSG00000084796, Dynll2, Msi2, C030037D09Rik, Akap1, Chad,
Nxph3, Ube2z, Mir10a, Igfbp4, Hap1, Asb16, Itga2b, LOC115487808, Ftsj3, Psmc5, Btf3-ps13, Prpsap1, Gm11747, Baiap2, Gm11767, Myadml2, Myadml2os, Fasn, Sectm1b, Narf, Fkbp1b, Gdf7, Gm48606, Odc1, Gm22748,
Gm47799, Gm25408, Bcap29, Prkar2b, Gm33308, Lsmem1, Gm47954, Gm35135, Gm40884, Gm47941, Smoc1, Map3k9, ENSMUSG00000113303, Ylpm1, Dio2, Gm26512, Btbd7, Ppp4r4, Gm47648, Adss1, ENSMUSG00000096670, Sp4, Epdr1, Gm11290, Zfp322a,
H2bc6, ENSMUSG00000080741, H2ac4, ENSMUSG00000106203, H3c1, Sox4, Rpp40, Nrn1, Gm27007, Susd3, Nfil3, Mxd3, Ddx41, ENSMUSG00000114633, Tifab, Ctla2b, Gm49392, Prxl2c, Ahrr, 9330111N05Rik, Gm4211, Mir9-2, ENSMUSG00000102969, Cmya5, Tbca,
F2rl2, Gm48575, ENSMUSG00000114332, Ccnb1, Gm36994, Nln, ENSMUSG00000109853, ENSMUSG00000114369, Gm48163, ENSMUSG00000084940, Il17rd, Ccdc66, Gpr15lg, Gm49101, Gm49123, Traj47, Ltb4r1, Il17d, Spryd7, Gm48299, Dock5, Adam28, Chmp7, Reep4, Med4,
Pcdh17, ENSMUSG00000114980, Gm24207, Mir18, Mir17, Fbxo4, Lifr, Otulinl, Mtdh, Fbxo43, ENSMUSG00000115127, Enpp2, ENSMUSG00000099295, Kctd17, Ankrd54, Kdelr3, Grap2, Gm49553, Phf21b, Gramd4, Slc38a4, Gm34152, ENSMUSG00000095635, Gm49494, Dip2b,
ENSMUSG00000084688, 1110013H19Rik, Espl1, Gm49479, Vasn, 4930509G22Rik, Snx29, Ntan1, ENSMUSG00000099314, Hic2, Gm49573, Tmem191, Ccdc74a, Gm18335, Gm31814, Ppp1r2, ENSMUSG00000116617, Bex6, Gm15829, ENSMUSG00000081651, ENSMUSG00000116605, Nxpe3, Or5k1b, ENSMUSG00000116964, Sytl3,
ENSMUSG00000023809, Zfp960, Hcfc1r1, Thoc6, Kremen2, Pgp, Nme3, Telo2, Mettl26, Gm49864, Kctd20, ENSMUSG00000117080, Ccdc167, ENSMUSG00000117434, Abcg1, Gm49999, Zfp870, Rnf5, C4b, Ly6g6c, Abhd16a, Vars2, Ddr1, Gm20451, Gabbr1,
Rcan2, Dlk2, Dnph1, Mrpl2, Usp49, Satb1, Ndufv2, Ddx11, E330032C10Rik, Gm37555, Gm50079, ENSMUSG00000117613, B4galt6, ENSMUSG00000097363, ENSMUSG00000088384, Gm37337, Cep76, Gm50404, Tmx3, 2010003K11Rik, Rce1, LOC132660285, Ltbp3, Cdc42bpg, Naa40,
Slc22a26, Lrrn4cl, ENSMUSG00000064032, Myrf, Dagla, Zp1, ENSMUSG00000086213, Pabir1, Frat2, Hoga1, Slc25a28, Tlx1, Armh3, 4930505N22Rik, Fbxl15, Cfap58, Shtn1, Gm9276, Gm4242, ENSMUSG00000086430, Gm36930, Otud1, Zmynd19, Odf2, Cstad,
Gm32316, Ass1, ENSMUSG00000090157, Fpgs, Lhx6, Scai, Gm13535, Klhl23, Metap1d, Atp5mc3, Agps, Ccdc141, Gm52948, ENSMUSG00000085471, Nr1h3, Gm27027, Mir129-2, Mir129b, Api5, Rhov, Stard7, ENSMUSG00000103957, Adra2b, Bcl2l11, Dnaaf9,
ENSMUSG00000087405, Smox, Rassf2, Bmp2, Btbd3, Kif16bos, Slc24a3, Nanp, Angpt4, Trib3, Foxs1, Snta1, Rpl5-ps2, Ndrg3, Ppp1r16b, Srsf6, Ada, Gm14410, Psma7, Ss18l1, Cables2, Ythdf1, Zfp512b, Hltf, Gm43671,
Gm38066, Cetn4, Gm43439, ENSMUSG00000105297, Cog6, Pfn2, Mlf1, ENSMUSG00000103718, Trim59, Map9, Hdgf, Nes, Gm19439, Pmf1, Gm37584, Gm22642, Gm55835, Chtop, Tdrkh, ENSMUSG00000097515, Gm42463, Gm15264, ENSMUSG00000084846, Ciart, Plekho1,
Tent5c, ENSMUSG00000084653, Or11i1, Gm12502, Gnat2, Gpr61, Sort1, Mybphl, Gm43542, Frrs1, ENSMUSG00000088537, Gm567, Dnajb14, ENSMUSG00000048652, Gm40182, Cryz, Tyw3, Depdc1a, 2210414B05Rik, Cibar1, Nkain3, Rragd, Arhgef39, Tpm2, Trim14,
Gm16731, Musk, Ptgr1, Susd1, Orm2, Lurap1l, Ccdc171, Dennd4c, Gm12602, Tmem61, Eri3, Gm12898, Hivep3, Edn2, Ctps1, Mycl, Gm12946, Rnf19b, Nudc, Nipal3, Fuca1, Gm21969, Gm13031, ENSMUSG00000048406, Efhd2,
Tmem51, Tmem51os1, Gm13091, Per3, ENSMUSG00000054116, Kmt2c, Cimip2c, Preb, Gm50482, Gm42983, Gm42564, Gm43772, ENSMUSG00000107125, Gm43343, Yipf7, Gnpda2, Gm43815, Slain2, Cds1, Slc49a3, ENSMUSG00000106028, Gtpbp6, Cmklr1, Fam222a, Oasl1,
Gm13822, Rfc5, ENSMUSG00000086075, Gm43785, Cfap251, Castor2, Gm15627, Plod3, ENSMUSG00000098131, Slc12a9, Cops6, Tmem184a, Gm43195, Gm24105, ENSMUSG00000105790, Asb4, ENSMUSG00000098767, Gm43533, Ndufa5, Asb15, ENSMUSG00000095989, Gm7492, Zc3hav1l, Rab19, Prss37,
Or9a7, Gm38018, Tas2r144, Cul1, Zfp777, ENSMUSG00000092928, Hoxa10, Prdm5, ENSMUSG00000085689, Gm4761, Thnsl2, Atoh8, Tmsb10, Dnah6, B230319C09Rik, ENSMUSG00000088849, Timcc, ENSMUSG00000108118, Prickle2, Tmf1, Brk1, Gm44076, Zfp239, Ankrd26, Tuba8,
Aicda, Gm16557, 1700027F06Rik, Atn1, Gm45234, Klrb1f, Klrd1, Klra5, Apold1, Gm44106, Gys2, Etnk1, ENSMUSG00000085658, ENSMUSG00000085355, Etfbkmt, Lilra5, Brsk1, Nat14, Zfp773, Zfp772, Zfp551, Meis3, Zc3h4, Kcnn4, Gm50480,
Zfp382, Tbcb, Polr2i, Gm12783, Gm12778, Nudt19, Dpy19l3, Gm44573, Syt3, Spib, Rpl14-ps1, Dbp, Gm45474, Mesp1, Furin, Platr32, Gm22177, Dlg2, Rab30, ENSMUSG00000074024, B3gnt6, ENSMUSG00000086477, ENSMUSG00000097974, Chrdl2, Gm8523,
Cavin3, Gm45667, Apbb1, Wee1, Swap70, Scnn1g, Plk1, ENSMUSG00000086942, Mapk3, Kctd13, Ctf2, Gm44647, Hmx2, Gm44893, Mir202, ENSMUSG00000085354, Mir7686, Kcnq1ot1, Gm37364, Osbpl5, Insr, Gm32540, Irs2, Polb, ENSMUSG00000110345,
Pofut3, Dctn6, Gm29243, Lrp2bp, Ankrd37, Stox2, Dctd, Atp6v1b2, Cilp2, Armc6, Sugp2, Fkbp8, Jund, Il12rb1, Slc5a5, Myo9b, Haus8, Cyp4f18, Slc35e1, Gipc1, G430095P16Rik, Vps35, Mir8109, Brd7, Gfod2,
Dpep2nb, Pla2g15, Gcsh, Mbtps1, Il17c, Gm11168, Gm10719, Mir101c, Icam4, Anln, Zbtb44, Gm39317, 4930581F22Rik, Or8b55, Gm36435, Gm30373, ENSMUSG00000060380, Sdhd, Timm8b, Dixdc1, Pou2af2, Gm23407, Scaper, Gm7435, Tspan3,
Insyn1, Gm47241, ENSMUSG00000094201, ENSMUSG00000111092, Gm37663, Mns1, Me1, A330041J22Rik, ENSMUSG00000094179, Gm26461, Tbc1d2b, Gm29395, Lrrc78, Pik3cb, Col6a6, Gm28111, ENSMUSG00000102300, Rhoa, Gm24259, Plxnb1, Gm7628, Mir6236, Mir8107, Gm43814, ENSMUSG00000111498,
Gm17157, Sec22c, Nktr, Gm47140, ENSMUSG00000110834, Hdac6, Usp9x, Ube2a, Nkrf, Septin6, Mir351, Mir503hg, Pabir2, ENSMUSG00000077309, ENSMUSG00000085284, ENSMUSG00000082244, Pcyt1b, ENSMUSG00000109459, Hdac8, Nap1l2, 2810403D21Rik, Il13ra2, Adgrg2, Ctps2, Bmx,
ENSMUSG00000086695, ENSMUSG00000104504, Fam135a, Spata31e2, Phf3, Vwa3b, Chst10, Npas2, Creg2, ENSMUSG00000097083, Gm17767, Gm29453, ENSMUSG00000099135, ENSMUSG00000099719, Tmem237, ENSMUSG00000097573, Als2, ENSMUSG00000044689, ENSMUSG00000099707, ENSMUSG00000101483, Sp140l1, ENSMUSG00000101328, Ptma, Gm38365, Ugt1a10,
Scly, ENSMUSG00000100253, Dusp28, Gm18666, Acmsd, Gm29599, Dstyk, Sox13, Mgat4e, Elf3, Lad1, ENSMUSG00000097448, Gm28501, 2310009B15Rik, Lamc1, A830008E24Rik, Abl2, Cryzl2, Gm37809, Prrx1, Gm37856, Gm37982, Gm37502, ENSMUSG00000096310, Usp21,
Pfdn2, Nit1, F11r, ENSMUSG00000103588, Or6k2, ENSMUSG00000102432, Susd4, Hlx, Smyd2, Traf5, Gm26879, ENSMUSG00000099208, Gm22739, Mir5104, 4930598N05Rik, ENSMUSG00000111888, Slc35d3, Hbs1l, Gm10825, Akap7, Smlr1, Gm29571, Hey2, Hdac2, Marcks,
Crybg1, ENSMUSG00000075162, Gm35028, Sim1, Gm48786, Rps19-ps10, Pla2g12b, D830039M14Rik, Adora2a, Vpreb3, Sppl2b, Lsm7, Thop1, Zfr2, Tle6, Ckap4, Gm5174, Gm30073, Gm48144, Utp20, Gas2l3, Mir1931, Gm48867, Mrpl42, ENSMUSG00000112289,
ENSMUSG00000094249, LOC118567817, Zc3h11d, Gm35722, Zdhhc17, Tph2, ENSMUSG00000093030, Gm4478, Prim1, ENSMUSG00000111947, Ankrd52, ENSMUSG00000088393, Rdh5, Tmt1b, Pisd-ps1, Limk2, 4921536K21Rik, Dusp18, H2az2, ENSMUSG00000093168, Fam161a, Gm12105, Irgm1, Cnot6, Rnf130,
Sqstm1, Slc36a2, Mrpl55, 2610507I01Rik, Hes7, Aloxe3, Wrap53, Sat2, Sox15, Senp3, Tnfsf13os, Nlgn2, Psmb6, Kif1c, Inca1, ENSMUSG00000084599, Ggt6, Dph1, Serpinf2, Rflnb, Glod4, Mrm3, Bltp2, Ccl8, ENSMUSG00000081449,
Gm11479, Septin4, ENSMUSG00000018378, Dgke, Igf2bp1, Gm29202, Gm37179, ENSMUSG00000092762, ENSMUSG00000065820, Nsf, Btbd17, Cdr2l, Rac3, Fn3krp, Pfn4, Fam228b, ENSMUSG00000111889, ENSMUSG00000113283, Pdia6, ENSMUSG00000113587, Gm47506, Tspan13, Bzw2, Gm17056, Nrcam,
Nubpl, ENSMUSG00000112348, Foxa1, Sec23a, Dnaaf2, Lrrc9, Six1, Sptb, Gm47766, Gm47681, Acot2, Gm48709, ENSMUSG00000075973, ENSMUSG00000106297, Gm10432, Rps6ka5, ENSMUSG00000113535, Gm35558, Cdc42bpb, Mir203, Crip2, Crip1, Ighv14-3, Ighv14-4, ENSMUSG00000095197,
ENSMUSG00000104593, ENSMUSG00000096020, Sp8, ENSMUSG00000113543, Gm48888, Pou6f2, H4c17, ENSMUSG00000105256, Abt1, Mboat1, Bphl, Gm48746, Uimc1, Cxcl14, Spata31d1e, Zfp1008, ENSMUSG00000095020, Gm47583, Uqcrb, Ramacl, Zfp459, Pcsk1, Gm55122, Gm48881, ENSMUSG00000114414,
ENSMUSG00000114730, Sgtb, ENSMUSG00000042590, AI197445, ENSMUSG00000114361, ENSMUSG00000114871, Anxa2r1, ENSMUSG00000089785, Ptprg, Gm48860, ENSMUSG00000114586, ENSMUSG00000093034, Chat, Ercc6, Gm28651, ENSMUSG00000021846, Rpgrip1, Trav14-3, Cdh24, Gm17606, ENSMUSG00000087941, Gm22218, Gm19716, Tnfrsf19, Gm48449,
ENSMUSG00000080432, Fgf17, Gm16549, Gm17233, Gm4278, Cpb2, Kctd4, Mir6390, Gpr180, 1700047G03Rik, ENSMUSG00000115554, Ncald, Gm41307, Fzd6, ENSMUSG00000097875, Sybu, Pvt1, ENSMUSG00000098998, Ndrg1, ENSMUSG00000091412, Smpd5, Ift27, Gm49694, Csnk1e, Josd1,
Nptxr, ENSMUSG00000116125, Sgsm3, Gm29019, Parvb, Arhgap8, Gm20556, Ppara, Shank3, Prickle1, ENSMUSG00000095638, Snora2b, Gm49442, ENSMUSG00000090500, AU021063, Krt80, ENSMUSG00000105581, Csad, Nfe2, Nagpa, Tbx1, ENSMUSG00000088049, Camk2n2, Gm18770, ENSMUSG00000081404,
Gm49733, ENSMUSG00000116957, Kalrn, Mylk, Riox2, Gm22797, ENSMUSG00000098604, Gm49723, Gm48978, Gm41517, ENSMUSG00000076038, Gm37332, Nherf2, Fahd1, Nme4, Rgs11, Gm50274, Gm50295, Bltp3a, Gm49803, Gng5c, Gm49868, U2af1, Zfp952, Ndufa7,
Rps28, Cd320, Pbx2, Prrt1, Tnxb, Msh5, Gm18733, ENSMUSG00000086867, 2410017I17Rik, H2-T7, ENSMUSG00000092317, Ubd, ENSMUSG00000073394, Aars2, Ttbk1, Mydgf, Lpin2, Cyp1b1, Gm49984, Gm29052, Abcg5, ENSMUSG00000117582, ENSMUSG00000117425, Gm18763, Fzd8,
Gata6, Ankrd29, Zfp521, Zscan30, Dnajc18, Ecscr, Pcdh1, Spry4, ENSMUSG00000118257, Prr16, Sncaip, Snx24, Gm8594, Marchf3, Ndst1, ENSMUSG00000093026, Ppargc1b, Il17b, Pcyox1l, Apcdd1, Gm50128, Wdr7, Galr1, Socs6, ENSMUSG00000082848,
Actn3, Zdhhc24, 4930481A15Rik, ENSMUSG00000117845, Ccdc85b, Capn1, Gm14965, Vegfb, Fads3, Gm6501, Ms4a3, Or5a3, ENSMUSG00000111118, Foxb2, Gm50277, Zfand5, 1110059E24Rik, Abhd17b, Mir1192, Uhrf2, Lipm, Ifit3b, Slc16a12, Cyp2c70, Gm23113,
Scd1, Gpam, Ablim1, ENSMUSG00000087355, Gm28641, Taf3, Itih5, ENSMUSG00000085193, Skida1, Gm25147, Gm13415, Gm13387, Fcnb, Gtf3c5, Gm13393, ENSMUSG00000085491, BC005624, Usp20, Plpp7, Tor2a, Snora65, Wdr38, ENSMUSG00000085755, ENSMUSG00000085357, Mmadhc,
Gm13483, Dlx1as, Hoxd3, Or4c123, Mir1955, Alx4, Gm10800, ENSMUSG00000096764, Rmdn3, Gm14137, Mapkbp1, Cdan1, Terb2, Patl2, Duoxa1, Dut, Mertk, ENSMUSG00000087015, Snord110, Cdc25b, Lamr1-ps1, Gm14210, Gm36967, Gm14062, Macrod2,
Kiz, Ninl, Trp53inp2, Sla2, Bpi, Gm23925, Gm25129, Ube2c, ENSMUSG00000086453, Cse1l, Gm11475, Zfp217, ENSMUSG00000087382, Ankrd60, Rab22a, Ppp4r1l-ps, Gm14403, Samd10, Lrrc34, Lrriq4, ENSMUSG00000106441, Dclk1, Tm4sf1, Gm25572, Rap2b,
Gm37696, ENSMUSG00000103641, Gm17402, 4930589L23Rik, Gm38313, Lrrc71, Glmp, S100a5, Celf3, Gm15265, Mir7013, ENSMUSG00000095701, ENSMUSG00000097299, ENSMUSG00000097539, Inka2, AI504432, Clcc1, Lrrc39, 4930455H04Rik, A530020G20Rik, Slc44a3, Gclm, Casp6, Hadh, Gm43379,
Gm4861, Pigk, Gm11784, ENSMUSG00000055216, Ca8, Rbm12b2, Rbm12b1, Gm24607, Ndufaf4, Bach2, Zfp292, Gm12366, Gm26084, Rusc2, Tesk1, Baat, ENSMUSG00000096713, ENSMUSG00000085223, Atp6v1g1, Mpdz, ENSMUSG00000087540, Gm25899, Cyp2j5, Dnajc6, Gm12746,
Zfyve9, Zswim5, ENSMUSG00000095676, Slc6a9, Zfp691, Svbp, Rims3, Gm12900, Ago4, Azin2, 1700086P04Rik, Snord85, ENSMUSG00000080597, Dnajc8, Gpatch3, Stmn1, ENSMUSG00000092812, Selenon, Ldlrap1, Cplane2, Epha2, ENSMUSG00000083473, Gm13206, Gm25880, Gm20421,
Prkcz, Fam237b, Mxd4, Tnip2, Hs3st1, Gm42553, Lap3, ENSMUSG00000029089, 5033403H07Rik, Gm43837, Lias, Rpl9, ENSMUSG00000052154, ENSMUSG00000106863, Ppbp, Gm43039, ENSMUSG00000105801, Gm17092, Abraxas1, Gm43514, 1700016H13Rik, Chfr, Pole, Ddx51, Noc4l,
Pitpnb, ENSMUSG00000099219, Gm27680, Gm43246, ENSMUSG00000086054, Hnf1aos2, Sppl3, Gm43275, Sdsl, Cux2, Tctn1, Anapc5, Gm44574, Bcl7a, Pitpnm2, Aacs, Zfp11, Ndufa12-ps, Gm43480, Bud23, Dnajc30, Ephb4, Sun1, Ttyh3, Gm42504,
Mtus2, Katnal1, Gm43598, A430035B10Rik, Ica1, Gm44039, Iqub, Smkr-ps, Nrf1, Mir29a, Or9a4, Mgam, Tcaf1, ENSMUSG00000052241, ENSMUSG00000107943, Gsdme, Wipf3, Ggct, Vmn1r21, Gm31520, Gm44186, Sftpb, Tmem150a, ENSMUSG00000109556, Gm44287,
Rtkn, Gm25054, Exoc6b, Gfpt1, Efcc1, Gm44210, ENSMUSG00000108227, Gata2, ENSMUSG00000097730, Plxna1, Slc41a3, Gm45828, ENSMUSG00000045095, Gm44101, Gm23244, Gm43928, Creld1, Efcab12, Gm23527, Gpr162, ENSMUSG00000055818, Cd9, ENSMUSG00000030363, Clec2h, Clec2i,
Klra14-ps, ENSMUSG00000107898, Gm6600, ENSMUSG00000108196, Plekha5, Ldhb, C2cd5, Gm15499, Rassf8, Ppfibp1, Gm15781, Mir291b, Nlrp12, Zfp784, Ccdc106, Zfp78, Gm16306, Smim17, Tmem160, Klc3, Mark4, Ceacam19, ENSMUSG00000090075, Erf, ENSMUSG00000108304,
Gm44641, ENSMUSG00000087371, Gm26891, Hamp, Gm17077, Rhpn2, ENSMUSG00000108332, Napsa, ENSMUSG00000109111, Rcn3, Gm45669, Snord35b, Lin7b, ENSMUSG00000110357, Odad1, Mkrn3, Tars3, ENSMUSG00000086628, Gm36633, AU020206, Mir9-3hg, Gm44950, Gm45718, Stard5, Gm16638,
Gm45838, Arnt2, Gm44751, Rab38, ENSMUSG00000109037, Gm15635, Rnf169, Lamtor1, Usp47, Gm15994, ENSMUSG00000030664, Gm32676, Gm44652, Slc68a2, Cdr2, Sbk1, Zfp689, B130055M24Rik, Gm21974, Vkorc1, Bckdk, Gm4275, ENSMUSG00000050189, Htra1, Nkx1-2,
Gm24581, 1700120G07Rik, Mgmt, Paox, Ifitm5, Tmem80, Deaf1, Cend1, Ap2a2, Syt8, Tspan32os, Gm23297, Efnb2, ENSMUSG00000040467, Tex29, A230072I06Rik, Thsd1, ENSMUSG00000054822, Gm30692, Gm31898, 2310008N11Rik, Saraf, Casp3, Primpol, Slc18a1,
ENSMUSG00000080058, Pde4c, Ankle1, Abhd8, Ano8, ENSMUSG00000110462, ENSMUSG00000097000, F2rl3, Mir1668, Adgrl1, Arl2bp, ENSMUSG00000110661, Cdh5, Cmtm2a, Dync1li2, ENSMUSG00000110630, ENSMUSG00000099465, Pskh1, Tango6, Nob1, Tmem170, 4933408N05Rik, Meak7, 6430548M08Rik, 1700016A09Rik,
Slc7a5, ENSMUSG00000093124, Cbfa2t3, 4732419C18Rik, Gm45866, Gm45865, Mir1967, Phxr4, Amotl1, Dnm2, Spc24, Angptl8, Nfrkb, Gm47536, Or8g37, Gm48129, Gm48277, Mir100hg, ENSMUSG00000111462, Thy1, Gm47205, Nxpe4, Gm6980, ENSMUSG00000099213, Ube2q2,
Ccdc33, Hexa, Celf6, Skor1, Rpl4, Zwilch, Gm24347, Dapk2, ENSMUSG00000089450, ENSMUSG00000087744, ENSMUSG00000096160, Tex9, Gm47430, Senp6, 4930554C24Rik, Gm36927, Bcl2a1b, Gm29094, Gm47409, Plscr2, Ppp2r3a, Gm5627, Gm46999, Gm17040, Gm9917,
Rnf123, Nradd, Ccdc12, Gm47950, Rbms3, Gm17396, Golga4, Ctdspl, Dlec1, ENSMUSG00000110730, Zfp105, Mir500, Tspan7, Cask, ENSMUSG00000104809, Mtmr1, Ccnq-ps1, Mir7091, Arhgef9, Gm9051, Stard8, Awat1, Armcx3, ENSMUSG00000081463, Amot,
ENSMUSG00000082423, Shroom2, Ptchd1, Gm15156, Snord87, Gm7094, ENSMUSG00000099343, ENSMUSG00000103159, ENSMUSG00000086064, Gm43213, 4930594C11Rik, Il1rl1, Pou3f3, ENSMUSG00000060424, Gm20646, Gm36986, Flacc1, Gm11588, Pard3b, Apol7d, Gm5528, 4933417E11Rik, Cxcr2, Gmppa, Irs1,
Ccl20, 2810459M11Rik, Efhd1os, Dgkd, Gm52970, Gm52971, Otos, Sned1, Pdcd1, 4930440C22Rik, Gm7967, Tnfrsf11a, Gm37779, Gm8080, ENSMUSG00000101386, ENSMUSG00000101791, ENSMUSG00000081130, Gm37407, Gm29427, Gm8596, Chi3l1, Tmem183a, Gm37949, ENSMUSG00000103594, Nr5a2,
Npl, Qsox1, Soat1, Ralgps2, ENSMUSG00000101905, Gm28694, Gm37060, 1600012P17Rik, Rabgap1l, Gm37653, Fasl, Prrc2c, Gm16548, Pbx1, Gm37450, ENSMUSG00000073492, Vangl2, Ifi214, Or6n1, ENSMUSG00000094820, Hnrnpu, Mixl1, Gm18036, Capn8, Dusp10,
Esrrg, A330023F24Rik, Gm16897, Gm37334, Gm21781, Gm48326, ENSMUSG00000098635, Gm48854, Gm47770, Arfgef3, Gm32926, ENSMUSG00000111447, 1700020N01Rik, ENSMUSG00000097295, Gm15271, Gm48045, Tube1, Fam229b, Gm25613, Smpd2, Ppil6, Ccdc162, Gm20597, Lrrc20, ENSMUSG00000112710,
Fam241b, Ccar1, Reep3, Gm32515, Bcr, Specc1l, Dip2a, Col18a1, ENSMUSG00000112652, Gm47015, Plpp2, Prss57, Mex3d, Map2k2, Tektip1, Celf5, Slc41a2, 1500009L16Rik, Chpt1, Slc25a3, 4930534H03Rik, 2310039L15Rik, Gm48428, Gm48085, ENSMUSG00000096586,
Pawr, E2f7, ENSMUSG00000112430, Yeats4, Gm48772, Lyz1, Cpm, Wif1, ENSMUSG00000112871, Avil, Gm48815, Nab2, Hsd17b6, Ikzf4, Gdf11, Or6c3, Selenom, Morc2a, Tug1, ENSMUSG00000084077, Rnf215, Mir3060, Gm11958, Kremen1, Tmed4,
Hus1, Abca13, Egfr, Gm12050, ENSMUSG00000032985, ENSMUSG00000085090, Wwc1, ENSMUSG00000092889, Mapk9, Mir6919, Zfp879, Zfp454, Zfp354a, Col23a1, Xtbd1, Shroom1, Gm74490, Carinh, Anxa6, Gemin5, Rnf187, ENSMUSG00000098502, Mir6921, ENSMUSG00000088956, Tnfrsf13b,
B9d1, ENSMUSG00000060808, Prpsap2, Arhgap44, Tmem220, Myh10, Cntrob, Trappc1, Kdm6bos, Tmem256, Ybx2, Asgr1, Slc16a11, ENSMUSG00000106179, ENSMUSG00000055072, Gm11199, Ccl1, Slfn4, ENSMUSG00000065307, Bcas3os2, ENSMUSG00000088091, Lpo, Coil, Cacna1g, Gm11531,
Scrn2, Ccr7, Vat1, Gm20659, Bloodlinc, Gjc1, Gm22000, ENSMUSG00000099630, Gm15642, Abca9, Jpt1, Foxj1, Ube2o, Cygb, Snord1a, ENSMUSG00000056032, Dnah17, Cep131, ENSMUSG00000085501, Cbr2, Kif3c, Gm48511, Msgn1, Gm48398, Gm22766,
Mboat2, 2900060N12Rik, Pxdn, Polr1f, Gm18025, Dtd2, ENSMUSG00000095590, Cfl2, ENSMUSG00000113209, Gemin2, Gm48695, Pygl, F730035M05Rik, ENSMUSG00000113302, Gm29587, Sgpp1, 9230116L04Rik, Zfp36l1, Gm47767, Gm30025, Pnma1, Gm47447, ENSMUSG00000064412, Gm48015, Gm47139,
Ttc7b, Otub2, Serpina1b, Dicer1, Cyp46a1, Gm27528, ENSMUSG00000097451, Dync1h1, ENSMUSG00000091498, Ankrd9, Gm15996, Cep170b, ENSMUSG00000097476, Ighj4, ENSMUSG00000076688, ENSMUSG00000102991, ENSMUSG00000094198, ENSMUSG00000104452, Ighv8-9, ENSMUSG00000091087, Ighv8-15, ENSMUSG00000105123, Ncapg2, D430020J02Rik, ENSMUSG00000114030,
ENSMUSG00000114091, Calm4, Gm35413, Gm47514, Edaradd, Ero1b, Mir1896, H2ac14-ps, ENSMUSG00000105238, H2bc14, ENSMUSG00000085331, Gm22452, ENSMUSG00000088030, H2bc3, H3c2, H1f1, ENSMUSG00000087173, Cmah, ENSMUSG00000084788, Irf4, Gm29675, Tubb2a, ENSMUSG00000113883, Mir5124a, ENSMUSG00000114247,
Gm10790, Mcur1, ENSMUSG00000113458, Phf2, ENSMUSG00000086889, Bicd2, ENSMUSG00000091383, ENSMUSG00000106200, Shc3, Gm46419, Gm48900, Tert, Gm48078, ENSMUSG00000062461, ENSMUSG00000064455, Gm16416, Setd9-ps, Gm48876, Mocs2, Tcstv2c, Pdhb, Fam107a, Gm41096, Rarb, Gm48162,
ENSMUSG00000098609, 4933413J09Rik, Itih3, Fermt2, Gmfb, Sall2, Trav15-1-dv6-1, Traj32, ENSMUSG00000093452, ENSMUSG00000100162, Sacs, 1700109G14Rik, ENSMUSG00000114621, Pdlim2, Gm41206, 1700108F19Rik, Gm49002, Olfm4, ENSMUSG00000098772, ENSMUSG00000096444, Klf12, ENSMUSG00000115821, Spry2, Gpc5, Gm9395,
Prlr, Basp1, ENSMUSG00000089639, ENSMUSG00000115543, Gm8472, Ctnnd2, Gm49283, ENSMUSG00000115808, Gm9501, Gm49262, Gm49090, ENSMUSG00000115587, Rims2, Dpys, Gm33251, Ccn4, Gm24787, Dennd3, Ly6c2, ENSMUSG00000115946, Mroh1, C1qtnf6, A430088P11Rik, Gm49512, Mir33,
Tcf20, ENSMUSG00000075511, Ttll12, Sult4a1, ENSMUSG00000116072, Cerk, Mir6958, Cpne8, ENSMUSG00000116237, Gm22045, Slc48a1, Prpf40b, Fam186a, Krt82, Tns2, Smug1, Crebbp, Adcy9, Rogdi, Abat, Emp2, Shisa9, Ercc4, Cebpd, Gm24927,
Smpd4, Gm49684, Dgcr8, Clcn2, Gm5962, Igf2bp2, Fetub, Snord2, Mb21d2, Gm15743, Gm26769, Muc13, Pdia5, Gm49730, ENSMUSG00000116728, Gm49662, Gm8425, Zbtb20, Mir3081, Cd200r2, Btla, ENSMUSG00000095977, Chmp2b, Gm37311, Cxadr,
4930478L05Rik, ENSMUSG00000116536, Cldn14, Kcnj15, Gm31641, Hmgn1, ENSMUSG00000117000, Fam3b, Dll1, ENSMUSG00000076137, Flywch2, Meiob, Mir3082, Rps2-ps9, Gm50226, Gm50244, Wdr4, Gm50103, ENSMUSG00000116414, Akap8l, H2-Ab1, ENSMUSG00000083522, H2-Q10, Psors1c2, Gm20442,
Dhx16, Mir1894, ENSMUSG00000092240, 2410137M14Rik, ENSMUSG00000090556, ENSMUSG00000106106, 1700071M16Rik, Drc5, Mir6976, Taf8, Gm15556, Lrfn2, Gm37173, Gm9191, Tubb4a, Pja2, ENSMUSG00000117315, Spdyaos, ENSMUSG00000092979, Gm33055, Gm23125, ENSMUSG00000117446, ENSMUSG00000096415, Slc3a1, Gm6225,
Cul2, Zfp438, ENSMUSG00000092816, Thoc1, Gm50093, Rprd1a, Proc, Pcdhgc5, Fchsd1, ENSMUSG00000099488, Gm4840, Dtwd2, Gm16283, Gm50365, ENSMUSG00000118153, ENSMUSG00000087597, Gm46637, Lncbate10, Mir145a, Alpk2, Gm37643, Prelid3a, ENSMUSG00000117891, Katnal2, ENSMUSG00000087838,
ENSMUSG00000118373, Gm47273, ENSMUSG00000117888, ENSMUSG00000117948, Cd226, Gm45871, Gm7798, ENSMUSG00000097233, Tmem151a, Snx32, ENSMUSG00000098865, ENSMUSG00000098974, Tm7sf2, Sf1, ENSMUSG00000079467, ENSMUSG00000092802, Catsperz, Mir6991, 9830166K06Rik, Asrgl1, ENSMUSG00000024658, Ms4a4b, Gm8369, Cep78, C130060C02Rik,
Prune2, Gm50130, ENSMUSG00000100075, Brd10, Gm50373, Ranbp6, Gm50257, Ankrd1, Gm47735, Slc35g1, Tbc1d12, Scd2, Gm50334, Calhm1, Gm50339, Col17a1, ENSMUSG00000118369, ENSMUSG00000099746, Vwa2, Fam171a1, Gm22005, Phyh, Proser2, Gata3, Gm37437,
Nxph2, Grin1, Tmem141, Dipk1b, Snora43, ENSMUSG00000083115, Ier5l, Ncs1, Prdm12, ENSMUSG00000085224, Or5c1, Gm44063, Gm27197, 1700057H21Rik, ENSMUSG00000087181, ENSMUSG00000082330, Pla2r1, ENSMUSG00000086231, Or4c119, Ptpmt1, ENSMUSG00000091037, Lrp4, Ambra1, Gm10804, Slc1a2,
Nutm1, Katnbl1, ENSMUSG00000077705, Meis2, ENSMUSG00000087910, Mga, Gm22953, Gm14039, Il1bos, Pdyn, Gm24665, Atrn, ENSMUSG00000085566, Gm11673, Rbbp9, ENSMUSG00000086407, Sox12, Pofut1, ENSMUSG00000082283, ENSMUSG00000079001, Dnmt3b, ENSMUSG00000079000, Efcab8, Gm14216, Plcg1,
Zhx3, Gm14254, Gm11455, ENSMUSG00000088063, Arfgef2, Kcnb1, 1110018N20Rik, Gm14237, Zfp970, Pcmtd2, Hey1, Zfp704, Sirpb1c, Armc1, Mtfr1, Slc7a14, Gnb4, Mccc1, Mccc1os, Ccna2, Gm12532, ENSMUSG00000105359, Gm43821, Gm5103, ENSMUSG00000065070,
Ankub1, Shox2, Gm42568, Kpna4, ENSMUSG00000104333, ENSMUSG00000105654, Efna1, Chrnb2, Mir190b, Gm43595, S100a16, Gm42674, S100a9, Sprr2f, ENSMUSG00000105522, Golph3l, Gm42671, Gm43554, H3c15, Gm20632, Gm20633, ENSMUSG00000095260, ENSMUSG00000094812, Pias3, Cd160,
Ptgfrn, ENSMUSG00000106063, Cimap3, ENSMUSG00000106093, Gm43709, Sypl2, ENSMUSG00000105961, Fndc7, Gm26358, Gm9332, Gm42664, Abca4, Gm4610, Bcar3, Synpo2, Gm43744, Gm43006, Cfi, Mcub, Gm42449, Cyp2u1, ENSMUSG00000097761, ENSMUSG00000106069, Bdh2, Adh4,
Clca4b, ENSMUSG00000105619, Ccn1, ENSMUSG00000097183, Msh4, Rabggtb, ENSMUSG00000065463, Gm43400, Gm11903, ENSMUSG00000056412, Myorg, Enho, Gm12406, Fancg, ENSMUSG00000087500, Stx17, Pgap4, Rps15a-ps8, ENSMUSG00000085020, Svep1, Gm12529, Rasef, Gm11266, Gm11415, Focad,
Ifna14, ENSMUSG00000081784, Gm13286, ENSMUSG00000086074, Wincr1, Eqtn, Gm28096, Cyp2j9, ENSMUSG00000085710, Gm12705, Sgip1, Zyg11b, Rnf11, 9630013D21Rik, Foxe3, Atpaf1, Eif2b3, Plk3, ENSMUSG00000070834, LOC139428847, Mfsd2a, ENSMUSG00000086443, Rragc, Gm12905, Pou3f1,
ENSMUSG00000098760, Mir698, Dlgap3, Iqcc, ENSMUSG00000095119, Snora44, Gm22767, 1700021N21Rik, Stpg1, Il22ra1, ENSMUSG00000082743, Srsf10, Lactbl1, Camk2n1, Pla2g5, ENSMUSG00000087943, ENSMUSG00000092909, Gm52956, ENSMUSG00000103366, Gm23303, Angptl7, Kif1b, Rps15a-ps3, Dvl1, Tnfrsf18,
ENSMUSG00000093159, Gtpbp10, Elapor2, Gm15734, Pclo, Gm43214, ENSMUSG00000077832, Mapre3, Ift172, Gm43810, Gm22847, Htt, Gm40318, Wfs1, Gm42711, Gm7854, Pi4k2b, Pgm2, Gm43279, Bend4, ENSMUSG00000097840, Gm42466, AU023070, Dcun1d4, Arl9,
Spmap2l, ENSMUSG00000104537, ENSMUSG00000083700, Gm19620, Gm26519, Dipk1a, Gm15446, E130006D01Rik, Gm9936, 4930519G04Rik, Hnf1a, Cabp1, Pop5, Erp29, Gm15547, Gm43360, A930024E05Rik, Tmem120b, Gm43813, Gm24840, Gm43797, Kctd7, Gm42626, Gm43481, Ap1s1,
ENSMUSG00000098690, Chst12, Radil, Baiap2l1, Dmrt1i, Rasl11a, Flt3, Gm26597, 8430423G03Rik, Arf5, Lrrc4, Flnc, Strip2, Podxl, Tmem140, Dennd2a, Trbv12-2, 2010310C07Rik, Epha1, Krabd3, Gm16630, Gm5111, Gm45021, Gimap9, Cycs,
5430402O13Rik, Spmip4, ENSMUSG00000118645, Plekha8, Vmn1r8, Gm44114, Gng12, ENSMUSG00000053442, Gadd45a, Tacstd2, Igkv10-95, Gm44202, Vax2os, ENSMUSG00000098591, ENSMUSG00000099263, Gm10445, Nat8f5, Nat8f6, Prokr1, Gm44187, Gm43937, Hdac11, Gm14573, Oxtr, Camk1,
Gm43963, Gm43912, Gm15083, Washc2, 9530062K07Rik, Or13a1, Depp1, ENSMUSG00000093079, Cacna1c, Gm44124, Rimklb, Gm16556, Clec4a3, C1rb, Mir200c, Gm20531, Gnb3, Pzp2, ENSMUSG00000037827, Gm44420, Gm44216, Clec2f, Gm44135, Klri2, Bcl2l14,
Gprc5d, Emp1, Bcat1, Sspn, Gm44021, Gm5340, Mir935, ENSMUSG00000083309, Gm15494, Dnaaf3, Sbk2, Zfp583, ENSMUSG00000109080, Zfp582, Zim1, ENSMUSG00000109594, Bicra, Sae1, Dmwd, Ercc2, Zfp114, Tescl, Ceacam10, Hnrnpul1, Gm26810,
ENSMUSG00000109509, Hspb6, Dmkn, Gm29439, ENSMUSG00000108352, Mir7050, ENSMUSG00000108737, Lsm14a, ENSMUSG00000108732, Pdcd5, Gm22203, Klk10, Klk8, Gm26247, Emc10, Garin5a, Tead2, Siglech, Gm44616, Gm44937, Ube3a, Gm44830, Peg12, Fan1, Synm,
Fam169b, 1700011C11Rik, ENSMUSG00000108812, Gm26729, Agbl1, Mir7-2, ENSMUSG00000108387, Unc45a, Mex3b, ENSMUSG00000109383, Gm45222, Ccdc89, Myo7a, Thap12, Wnt11, Gm33882, Or51r1, Gm45527, Gm45515, Rnf141, Gm45017, Gm45020, Gm44901, Ndufab1, Gm45191,
Gm44663, Rbbp6, ENSMUSG00000108452, ENSMUSG00000084964, ENSMUSG00000093125, Gm15718, Gm45299, Dusp8, ENSMUSG00000109958, Ctsd, Phlda2, ENSMUSG00000108977, Fcor, Gm39121, Ctxn1, Gm44788, 3930402G23Rik, Fbxo25, Arhgef10, ENSMUSG00000098322, ENSMUSG00000095766, Gm15346, Fgfr1, Rnf170, Hook3
